Organism: Mus musculus
Source: Gene Ontology annotations
Aspect: cellular component
Further genes annotated only to more specific terms: 969
Evidence codes: IEA electronic annotation; ISO sequence orthology; ISS sequence or structural similarity

Genes annotated directly (4):
- Ocm (oncomodulin): located in, ISO
- Odam (odontogenic, ameloblast asssociated): located in, IEA; ISO
- Snca (synuclein, alpha): located in, ISO
- Ssna1 (SS nuclear autoantigen 1): located in, ISS; IEA; ISO

Genes annotated directly: located in, IEA (5):
- Des (desmin)
- Gfap (glial fibrillary acidic protein)
- Nefl (neurofilament, light polypeptide)
- Ina (internexin neuronal intermediate filament protein, alpha)
- Vim (vimentin)

GO term: supramolecular fiber
A polymer consisting of an indefinite number of protein or protein complex subunits that have polymerised to form a fiber-shaped structure.
Identifier: GO:0099512
Parent terms: is a supramolecular polymer
Child terms with annotated genes: microfibril (19); myosin filament (20); contractile muscle fiber (268); fibronectin fibril (1); elastic fiber (47); cytoophidium (3); collagen beaded filament (6); polymeric cytoskeletal fiber (691)
